Compounds and their targets, Probes & Drugs
Organism: Homo sapiens

PD147376: ITGAL (cellular pActivity 7.04)
PD145245: ITGAL (cellular pActivity 7.05)
PD145305: ITGAL (cellular pActivity 7.22)
PD146084: ITGAL (cellular pActivity 7.23)
PD145567: ITGAL (cellular pActivity 7.24)
PD145844: ITGAL (cellular pActivity 7.24)
PD145687: ITGAL (cellular pActivity 7.27)
PD145917: ITGAL (cellular pActivity 7.29)
PD147080: ITGAL (cellular pActivity 7.3)
PD147605: ITGAL (cellular pActivity 7.33)
PD146679: ITGAL (cellular pActivity 7.38)
PD147556: ITGAL (cellular pActivity 7.4)
PD147798: ITGAL (cellular pActivity 7.46)
PD146589: ITGAL (cellular pActivity 7.53)
PD145492: ITGAL (cellular pActivity 7.54)
PD147656: ITGAL (cellular pActivity 7.55)
PD147441: ITGAL (cellular pActivity 7.74)
PD039236: ITGAL (cellular pActivity 7.74); ITGB2 (cellular pActivity 7.74)
PD147444: ITGAL (cellular pActivity 7.87)
PD145629: ITGAL (cellular pActivity 7.92)
PD147868: ITGAL (cellular pActivity 7.92)
LFA703: ITGAL (inhibitor)
TP508: ITGAV (activator; biochemical pActivity 7.86); ITGB3 (activator; biochemical pActivity 7.86)
P11: ITGAV (antagonist; biochemical pActivity 11.6); ITGB3 (antagonist; biochemical pActivity 11.6)
bexotegrast: ITGAV (antagonist; biochemical pActivity 5.47)
GSK2603566A: ITGAV (antagonist; biochemical pActivity 8.4; cellular pActivity 8.4); ITGB3 (antagonist; biochemical pActivity 8.4; cellular pActivity 8.4); ITGB6 (cellular pActivity 7.8)
ICX5608881: ITGAV (biochemical pActivity 5.04); ITGB3 (biochemical pActivity 5.04)
C[RGDf-(R)-alpha-TfmF]: ITGAV (biochemical pActivity 5.14); ITGB3 (biochemical pActivity 5.14); ITGB5 (biochemical pActivity 7.03)
?v?5 Integrin-IN-1: ITGAV (biochemical pActivity 5.3); ITGB3 (biochemical pActivity 5.3); ITGB5 (biochemical pActivity 8.2; cellular pActivity 6.1)
NAVPNLRGDLQVLAQKVART: ITGAV (biochemical pActivity 5.92; cellular pActivity 5.81); ITGB6 (biochemical pActivity 5.92; cellular pActivity 5.81)
C[RGD-(R)-alpha-TfmfV]: ITGAV (biochemical pActivity 5.99); ITGB3 (biochemical pActivity 5.99); ITGB5 (biochemical pActivity 7.14)
Cypate-[(RGD)2-NH2]1: ITGAV (biochemical pActivity 6.14); ITGB3 (biochemical pActivity 6.14)
C[RGDf-(R)-N-Me-alpha-TfmF]: ITGAV (biochemical pActivity 6.15); ITGB3 (biochemical pActivity 6.15); ITGB5 (biochemical pActivity 7.03)
PD081484: ITGAV (biochemical pActivity 6.29); ITGB5 (biochemical pActivity 6.29); ITGB3 (biochemical pActivity 8.07)
Cypate-[(RGD)3-NH2]1: ITGAV (biochemical pActivity 6.32); ITGB3 (biochemical pActivity 6.32)
C[RGDf-(R)-alpha-TfmV]: ITGAV (biochemical pActivity 6.54); ITGB3 (biochemical pActivity 6.54); ITGB5 (biochemical pActivity 7.37)
C[RGD-(S)-alpha-TfmfV]: ITGAV (biochemical pActivity 6.62); ITGB3 (biochemical pActivity 6.62); ITGB5 (biochemical pActivity 8.0)
RGD peptide (GRGDNP): ITGAV (biochemical pActivity 6.64); ITGB3 (biochemical pActivity 6.64)
PD082403: ITGAV (biochemical pActivity 6.66); ITGB5 (biochemical pActivity 6.66); ITGB3 (biochemical pActivity 8.28)
Cyclo-[-Arg-Gly-Asp-Amp26-]: ITGAV (biochemical pActivity 6.76); ITGB3 (biochemical pActivity 6.76); ITGB5 (biochemical pActivity 7.05)
